Organism: Homo sapiens
Source: Harmonizome dataset TISSUES Text-mining Tissue Protein Expression Evidence Scores
Set type: tissue
Association: protein-tissue associations from automated text-mining of biomedical literature
Measurement: association by text-mining

Genes (1640):
EGFR, TP53, AKT1, ATP2C1, PCSK9, CASP3, BAX, GRP, BIRC5, NRAS, HRAS, CCND1, TNFSF10, KRAS, CASP8, CDH1, BCL2L1, MTOR, MMP2, STAT3, CASP9, MET, CDKN1A, ANXA5, PARP1,
MMP9, CIMIP1, PTEN, TNFRSF10B, DUS2, PTGS2, JUN, MYCL, CCNB1, H2AX, EML4, HDAC9, ERCC1, VEGFA, SRC, STK11, NKX2-1, ABCB1, CDK4, ZEB1, BCL2L11, TOP1, ERBB2, CDK2, PLAU,
ABCG2, DESI2, MAP2K1, BCL2, IGF1R, ENO2, MDM2, CDKN2A, XIAP, HIF1A, FHIT, SYP, FN1, CHEK1, BRS3, MAPK3, ABCC3, CDC25C, RBM5, NEMF, ATM, HSP90AA1, CHGA, MYC, TYMS,
TERT, CTNND1, SEZ6L, IL24, PXN, RAD51, CDK1, SKP2, GRPR, KEAP1, ABCC1, PPARG, ASCL1, ALK, CDH2, MAPK8, CDKN1B, H3-7, RAC1, DNMT3B, TRPC7, H3-3B, H3-3A, CAV1, RAC3,
ERBB3, EZH2, NDUFC2, MYO18B, TGFB1, COL18A1, AREG, DDIT3, NMB, MSANTD3, BECN1, NMBR, APAF1, PROM1, FASLG, CHRNA4, AIFM1, DNMT1, PTPA, CD44, RELA, TSPYL1, CDK6, BIRC2, RB1,
RASSF1, MVP, NFKBIA, AXL, TNF, DNTT, NCAM1, FGF2, NPRL2, AIMP2, CFLAR, TSPYL2, RECK, SFTPB, CIP2A, BIRC3, IGF1, MED19, PTHLH, ZHX2, NOTCH1, FBXO4, SP1, SOX2, TIMP2,
ALDH1A1, RPS6KB1, DCK, CDC25A, S100A2, PLK1, TXN, SAT1, MIRLET7C, DIABLO, ID1, PIK3CA, METTL6, CXCL12, NQO1, SNX1, JAK2, CHRNB4, TWIST1, EIF4EBP1, HPGD, MMP7, FOXM1, PRKDC, PCNA,
EIF2AK3, RALBP1, BIRC7, MCRIP2, NFE2L2, LRRC42, TRIB2, NTS, NPS, RASSF8, ESR1, PRDX5, PRDX1, TNS1, MIR186, PLG, MIR145, SRSF1, IREB2, TNFRSF10A, KHDC4, IL6, TIMMDC1, HDAC1, RARB,
GADD45A, USP1, MIR21, RET, IGFBP3, PSMD4, POU3F2, CDC25B, SSTR2, RIC1, TM4SF1, CTSB, CASP7, FRMD5, EPHA2, INSM1, ABCC10, MIR17, CXCL8, FZD9, PARD6A, SMAD3, NR2C2AP, ESR2, MYLKP1,
KIF5B, PHLPP2, VEGFC, WDR48, MUC5B, ATG5, SLC10A3, MMP1, DEPDC1B, CD82, AKT2, HNRNPA2B1, USP25, TXNRD1, TUSC2, SIRT1, TMEM209, ATR, CCNE1, PPP2R2A, HTATIP2, PMEPA1, SBNO1, TYRO3, RAD9A,
EIF4E, CHRNA3, RAB5A, EPHB6, FBXW5, GINS3, PTGER4, KCNH4, SEMA3F, HBE1, UBE2F, JOSD1, CRYZ, RRAD, FOS, MCL1, MIR95, HPSE, NLE1, S100P, RRM1, PRKN, RARS1, GSTP1, SST,
CDC42, HDGF, TYMP, LRP1B, ZNF746, CREB1, CSF2, ATF4, RNASEH1, TLCD3A, MTA1, ID3, SMAD2, WWOX, IL1B, SLC44A4, MUC1, ALPK2, WIF1, KRT8, GPRC5A, OGG1, PRIMA1, KDR, KRR1,
MAPK9, PNMA1, PPARD, SOD2, EFEMP1, WNT7A, ODC1, ITGB1, TOP3A, IFNA1, VASH1, FGFR1, TRAF3, RASSF5, TLR9, AURKB, BRMS1, LETM2, XRCC6, TAC1, GLB1, CASP4, BRMS1L, ILK, FLT1,
CADM1, SERPINE1, BAP1, TBX1, PHPT1, ITGA3, FADD, SKP1, UACA, IL2, RIPK1, CABYR, PIAS3, MAP4, TGM2, BSG, CD46, AKR1B10, MIR137, ATXN3L, BMI1, MIR26B, NEDD9, HNF4A, SNRPB,
CFAP45, TSPY1, RIOK1, CCND3, SNAI2, CDC6, SLC25A21, VIP, TIMP3, SPP1, TGFBRAP1, SRRM4, MBD3, TRIM16, ARMC8, PRR11, PDGFRA, ICAM1, EPB41L3, AXIN1, LGSN, TAF5L, EGR1, PCSK7, MIR31,
NDRG1, POLD4, GSTA1, KDM2A, ETV4, HSPA4, MIR203A, TIMP1, ITGB4, NEK6, CAT, NUP205, RBM3, MDK, TBC1D7, CDCP1, ATG2B, PRR20C, PRR20E, FAM133A, DHDH, MAP2, RALA, EIF5A2, GSTA3,
CDCA5, PDIA4, GSTA4, GSTA2, CTCFL, NAE1, TBXAS1, HS3ST3A1, CHRNA5, MCRS1, PTGES, LATS2, EIF4B, CCDC6, UBE2C, XRCC5, CRKL, ECT2, E2F1, KNG1, DDIAS, DNMT3A, UFL1, ATF3, JAK1,
PRR13, VPS41, PRMT6, NR3C1, ENDOG, PDCD4, ITPKA, CDK20, CCPG1, NANOG, ZEB2, TIFA, GATAD2B, DDC, TOX4, TSPY3, TSPY10, SMARCA4, DNAJA3, SPANXB1, CRTC1, CCDC59, PLAAT4, RBM6, HMGA1,
TPPP3, PCCA, AHR, KRT18, GPR132, SLC71A2, AKR1B1, MIR93, TM4SF5, PRR20A, DDIT4, TAX1BP3, PEBP4, MAGEA3, CASP2, FAM168A, CDCA7L, HDGFL3, DENND2D, GLE1, DPH2, TOMM5, HDAC3, RASEF, USP14,
SUZ12, DKK1, HYKK, GJA1, PSMD1, ABHD14A, IGFBP2, E2F3, BAD, PPM1D, CCNA2, ADAM9, CASS4, MIR183, STAT1, CACNA2D2, OSGIN1, KRT19, RRAGD, HGF, SEMA4B, TNFRSF21, HBA1, FBXL5, LZTS1,
MIR192, LCN1, KDM5B, LPAR3, COPS3, CD34, RTN1, FOXO1, TCF20, SLC2A1, PTRH2, ELAVL4, EIF3A, CNTN1, NABP2, FANCD2, PPP1CA, IGDCC4, B3GAT1, CD59, CCNA1, NOTCH3, RHAG, RUNX3, USP4,
MAPK14, RASSF2, DNAJB8, HBA2, POMC, PGF, H4C3, H4C2, H4C1, H4C6, H4C5, H4C4, H4C12, H4C11, H4C9, H4C8, MEN1, H4C15, RCC1, H4C14, H4C13, PLA2G6, H4C16, HMGA2, SEMA3B,
CHD5, LOX, ING4, MRPS7, TRIT1, TNKS, HLA-B, TGFB3, EZR, RGCC, TNFRSF10D, HMGB1, ANXA2, PKP3, CALCA, PRDX6, KDM1A, HBEGF, BUD23, DNM1L, CD24, BBC3, UPRT, RPSA, SSTR5,
IFITM1, RCVRN, SEBOX, TFPI2, GPX5, IFNL2, PSME3, MIR212, RNF146, PHLPP1, BTBD7, ADPGK, SQSTM1, MTA3, CD55, S100A4, EFNB3, TIMM50, CCNE2, GAPDH, ARHGEF5, CEP43, FOXJ3, MRM2, MIF,
KLRK1, OXA1L, CXCR4, IFT122, ASMTL, NAPSA, ESRP1, KRT7, APIP, ROBO1, CD80, ZNF12, E2F5, TIGAR, GSK3B, GLI1, GPX1, ATP11C, TGM1, ROCK1, PCDHA1, DDT, UGCG, EIF2B4, CGGBP1,
CD4, HMOX1, RAP1A, NOTCH4, PTPN3, FTSJ3, SMARCA2, SLCO5A1, HNRNPDL, SMOX, CCL2, GPX4, SPP2, VGLL4, TBC1D10A, TSPO, PPIE, CTCF, CRK, ULBP2, MMP14, AKT3, SESN2, SFTPA1, TOP2A,
ELAVL2, ANXA1, ALKBH2, GNG11, IQGAP3, ARHGAP18, FAN1, KCNH7, ENO1, RASA1, CYP1B1, PMAIP1, RUNX1T1, GAST, FBXL2, REST, MMP3, IGHV3-30, DVL1, ARHGAP10, CUL1, PTPN11, SCGB1A1, MUC2, ERLEC1,
GPR19, SF3B1, CRMP1, AKT1S1, MTMR3, ADGRB3, HNRNPC, LCMT1, RACGAP1, TJP1, SUV39H1, F2, CD9, GADD45B, TAF11, STARD13, TSPYL5, TOB1, TRIM28, MAPT, TF, SOCS3, RAPGEF6, SIRT3, DECR1,
MIR222, ANLN, EVA1A, LGALS1, DHFR, UMPS, EREG, RAD23B, SNIP1, SELP, RASGEF1A, ACTB, SPANXA1, SPANXA2, XAGE1B, TM4SF4, MAD1L1, SNRPE, CALM3, EIF5A, CALM2, GPAT3, LGALS3, CALM1, DAB2,
VCL, TFAP2B, NTRK2, IL1A, CXCL5, CNN1, IDO1, XPO6, HDAC6, GSPT1, ZBTB7A, GAGE1, RPS6KB2, CHODL, UBE2K, GSN, TUBD1, XAGE2, FASN, SFN, HIPK2, ACTG1, ESRP2, TEX15, C19orf48P,
CNTROB, ABCC4, GGCT, MAP2K4, DICER1, PEA15, AGER, VEGFD, USF2, MSN, CCNL2, HOXA5, DUSP1, SIAH2, IGFBP6, PYM1, TRAT1, ELMO2, SLC25A16, PAK1, TSPYL4, NPPA, DOCK6, ABCE1, ERCC4,
RAB25, FPGS, KIF11, SIRT2, ALB, RPS6, CPSF4, TGFB2, MCM4, PPIA, LPAR1, FBXW7, CTNNB1, LGALS3BP, SIRT6, CD40LG, TGFBR2, MAP2K3, SLC25A23, CALR, TOX2, LIMK1, DDR1, MMP10, CTSL,
MAP1LC3B, GLRA1, JUND, EDNRB, FOXP3, CIB2, MAP3K20, KLF6, SMO, GLRB, HACE1, DUT, DNAH8, DAPK1, SENP1, PDZD4, DLC1, CCK, G3BP1, PCDH20, RMI1, PPARA, ERRFI1, CENPW, PPP6C,
FOXP2, DIXDC1, USP33, KPNA2, EIF4H, MIR27B, YEATS4, UBE2S, NSD2, FZD8, CYP1A1, SOS1, IL32, ELANE, SMUG1, TAP1, PPP5C, BNIP3, PPP3CC, E2F7, MST1, IGFBP7, NEUROD1, TRAF4, VDAC1,
CXCR2, IFNB1, ARHGAP1, BCKDHB, MIR133B, DVL3, FSTL1, PPP2CB, FGF9, MKI67, PDGFB, CFTR, MIR98, TOP2B, DEFB4A, ACE2, CLDN7, CLDN1, RIGI, OCLN, PARG, CLCA1, CALU, MUC4, HSF1,
IRF3, F2RL1, LAYN, ALDH1L1, PROS2P, MX1, TUBA1A, CXCL10, TFRC, KAT5, ADAM17, SFTPC, SEPHS1, CREBBP, ABCA3, PPP1R13L, SLPI, TXNL1, NFATC2IP, IFNL1, PRDM5, TMPRSS2, ADH5, CERS5, NHERF1,
ITGA2, GSR, PLA2G4A, TNFRSF1A, MGMT, IL3, SARS1, RACK1, FBXO17, CAPN8, DDX19A, SPHK1, HK2, CCR3, XBP1, USP47, SLC4A2, B3GNT7, SIPA1L2, SCNN1A, CCL5, HOXD3, HIPK4, STAT2, SKA2,
PCBP1, RGS11, AQP5, ERBB4, TP53I3, SMG1, TLR4, SLC17A9, IKBKB, ERCC5, PLK2, MAGOHB, TLR3, SAMSN1, CXCL3, RPS6KA1, INTS7, AKR1C1, TK1, ASB12, GSTM2, GPBAR1, TRO, CHRM3, SFTPA2,
SFTPD, KCNN4, GLRA2, FTH1, TUBG2, DNASE1, CAMP, XPA, SLC28A1, FUT8, PI3, MYCN, ISG20, TM4SF20, PALM3, CARD17P, HSP90B1, RRM2, FTL, HYAL3, RNF111, PARP3, MYO19, DYNLRB1, ACKR5,
CBR1, CXCR1, PDE4A, RNF6, VCAM1, DUSP6, PTPN13, HSPA8, AKR1A1, P2RY6, RBMS1, MINDY3, TLR5, TIMM8B, LRRC24, INS, NUCLEOLIN, TAGLN2, GSS, NR1I2, TBC1D8, ING1, XPC, CCR7, USP30,
BTG1, PRKAA2, NOS2, HSPBP1, MRGPRX2, AKR1C2, COMMD1, MAGOH, PPP1R13B, GART, COPS5, RBM8A, ALDH3A1, PRMT1, PLK3, ACO2, KNTC1, ERN1, PTGS1, SLC35B3, HADHB, TLR2, ISG15, BUB1, OCA2,
PIGR, PRMT5, ALDH1L2, IRF1, PLA2G10, IL4, SLC44A1, DDB2, KCNE3, S100A11, RHOB, CD63, GSTM3, CCNY, BRCA1, LAMP1, SCGB3A1, EPAS1, PTGR2, ARIH1, CSRNP1, BRD4, CXCL1, ROMO1, SFRP1,
PLA2G2A, KCNQ1, VPS26B, POLD3, ALDOA, KIR3DL1, BAG1, MIR210, MAVS, TOPBP1, CT47A9, CCL13, HDAC2, LGALS8, ELMOD2, HPCAL4, IFIT2, DHX15, KDM5A, WNT3A, TUSC1, IL22RA2, TRADD, FUT6, VDAC2,
ARPC5, CXCL6, ACO1, SULF1, CT83, ILKAP, NFE2L3, FUT3, KIN, CD40, BABAM2, SNAI1, LRPPRC, MIR100, XAF1, ROBO4, EDAR, MYD88, ITGAV, TUBA1B, SLC35F2, SLC29A1, SORBS2, IRF7, SMAD4,
CHD6, ECE1, VTCN1, CDA, CAPN12, RCHY1, TMPRSS4, GPC5, SLC34A2, CYP4F2, BMP2, CTSD, GSTM4, VPS26A, OPRM1, SNW1, NME1, SCNN1G, WNT2, PSEN2, PPP2R1B, RARG, UBA7, CIDEB, CERS2,
MDC1, GCG, RNASEH2A, EP300, DRAM1, ITPRIPL2, FAM3C, GPX6, BAG3, DDX19B, GPX8, KCTD10, CEACAM6, UBC, IL22RA1, HNRNPA3, CCL26, FBXO45, SDHAF2, GGT5, ARIH2, MEOX2, UBB, CR1, TRPC5,
RPS27A, CMC2, PCSK4, INHBA, FUT5, PSMA5, ZBP1, IFIT1, ITIH3, ANXA4, GLYCTK, ZNF160, ATF6, FCN2, GDF15, ZNF580, KREMEN1, FOXP1, MPHOSPH9, TCTA, CBR3, ZNF224, GPR162, SLC6A14, ACER2,
ESF1, PYY, PCBP4, PLD2, COL4A2, IL17RC, LAG3, LCN2, GORASP1, UQCRFS1, MIR197, MBTPS1, GAL, VIL1, USP3, MIR190A, PTAFR, MAP2K6, XCR1, SELE, DPYD, MED12L, STK3, GABBR2, UGT1A10,
UNG, PTBP1, ABCC2, UGT1A8, RXRA, TMSB15A, B4GALT6, FECH, DUOX1, XRCC4, NOX5, MAP4K3, KRT20, CERK, ZNF222, SIGLEC10, ANG, FDXR, RIOX2, GPX7, PPIG, RPS7, MTMR11, HPGDS, CASP10,
U2AF2, SLC7A5, TOMM7, PLA2G1B, MDM4, PRDM2, MT1X, CFL1, IL31, GPR119, APC, BCAR1, GLP1R, CAPRIN2, SHISA2, E2F4, PARP2, HERPUD1, FAF1, OVCA2, ATG12, ITGA11, FGG, GGT6, EPCAM,
ROS1, CLIC1, SHPRH, GGTLC1, THOC1, TUBG1, FSCN1, MPP3, DYRK3, BCAS2, GGT7, AKAP13, HIPK1, PI15, PTPRG, STAT6, ADCY10, DPP4, PALS2, EPRS1, CA4, MALT1, CEBPG, SLC26A4, DIRAS3,
CCAR1, ST13, KCNK1, DLAT, CASP6, MIR221, CCKBR, SCP2, SKIL, HDAC4, KIF14, MMUT, REN, CPA1, CYP2B6, FUT4, ADCY2, MGAT4C, HNRNPK, HLA-A, BEST4, SAMD14, WDR77, ADGRL2, SULT1A4,
ASGR2, IL12RB2, GHRL, GPLD1, NCOA4, GIP, DERL1, TENM2, VDR, PAX5, KLF5, CX3CL1, SLC36A1, IGF2, KIR2DL4, ALKBH3, CTDSPL, NUMBL, CALCR, SHISA3, ZNF148, CTLA4, HDAC8, RPL39L, CLDN4,
CLDN11, AKAP12, GOPC, PBX2, CENPE, FGF7, MND1, COTL1, CYP2F1, FKBP8, RNASEL, DDX21, ADGRG1, SPINK6, ETS1, SLC7A2, RND3, SLC28A2, MAML2, PLP2, NFKBIB, AMBP, PLCB4, ADGRL1, SLC22A3,
RPTOR, KCNK5, TRIM15, SLC22A2, RPL39, ICAM4, CLSPN, IGSF3, LAP3, YY1, CDAN1, TMPRSS11D, MYH14, IFIT5, SKA1, CILK1, THY1, GPR65, TMEM135, TGFBR3, GABPB1, CBS, DCLK3, NRXN1, DNAI2,
TUBB4B, BCL2L2, MAP3K14, CXADR, CCL3, TWIST2, PEBP1, MSLN, BHLHE23, ITGB5, TRIB3, NIPSNAP1, SLC6A1, SULT1A1, ANKK1, LYZ, EEF1A2, PSMA1, ALOX15, SMAD7, GRHPR, RNASE3, SSTR1, AQP4, TNFSF12,
NTPCR, CD48, TMEM88, TFPI, UTP20, STYK1, WASF2, FOLH1, TLE5, WDR45, FCN1, SCN3A, DCAF1, CDK7, NECTIN1, GPR32, CST7, KMT5B, MED1, STMN1, PHF13, CSPP1, CDKN2D, PLCB3, VSIG4,
HDAC5, HMGN5, HRH1, CYSLTR2, CPA2, SULF2, AFDN, SLC22A1, FTSJ1, RPS15A, GAGE12I, APOL2, STK26, CENPF, TP53BP2, SLC39A8, IQCB1, ATF1, RBP2, FLT3, DNASE1L3, PPEF1, GOLGA2, IL4R, HLA-E,
TRAF6, PDCD5, TIMELESS, IL4I1, WT1, CCL11, SIGIRR, NECTIN4, SERPINB5, ELAVL1, MME, GLP2R, IL17RA, S100A7, RPL23, CTR9, MIRLET7A3, GPR176, ABCC13, LIMD1, GREM2, CLDN14, SCN8A, MAPRE1, HSD17B1,
FBXO43, SLC7A7, PARK7, BMX, SDC1, CCNG2, MAPKAPK2, PCSK1, SEMG2, DRD5, ELOA, CCL17, BEST2, NUPR1, PTPRD, ESM1, DKK4, GEMIN4, KCNJ12, SOCS2, GRIN3B, SLC7A6, CYP26A1, RBL2, HMGB2,
SLC12A1, CSNK2B, BATF2, RYK, CYP24A1, FGFR2, KCNMA1, SLC7A1, STC1, EMP1, MST1R, IL2RG, INSR, NBPF10, CDH11, GIMAP4, EEF1A1, RFX2, ADARB1, NAMPT, CCL21, RAD50, FZD7, BSND, LTF,
HCK, FZD2, MX2, RPL11, FFAR2, PTPRB, SLC7A4, TBP, FFAR4, CSAG3, CSAG2, GNAQ, USP10, GABRE, TAMALIN, MVD, GFPT1, MAGEB2, PTGFRN, CERS6, THAP1, JUP, ABCC11, SLC4A4, PIK3C2B,
PTPN12, BMP8B, PNP, TNFSF9, GALR2, ESPL1, HOXA1, AGR2, CERS1, LRPAP1, TDRD1, B4GALT7, BACE2, KLK8, LGALS7, POU4F3, EHD3, IL15, PHB1, SNRNP70, VCP, RRM2B, WWTR1, SELENBP1, NAPRT,
GAB2, PYGL, SOX1, SLC25A19, KCNJ16, CYB5A, NHERF4, PHLDA1, FCGRT, SGK1, UGT1A3, CDR2L, TCL1A, ALPG, DCLK2, ALPL, ALPP, RASSF3, GLRA3, GTF2H2, ADGRA2, GHSR, HADHA, OMG, POU3F1,
PIGA, NSD3, HMOX2, CLCN6, SLC31A1, SVIL, PTK6, DKK3, COX8A, EIF2B5, MGAT3, GPD2, CXCR3, CX3CR1, IL20RA, TAS2R9, GRM8, KRT4, YBX3, OR6B2, CAV2, GPX2, LPO, PON3, GATA2,
CYSLTR1, INPP5K, GSK3A, TANK, BUB3, TCF7L2, CD58, SNX3, SELPLG, STK38, MELTF, KCNQ5, CHST11, DKK2, CALCB

Set: lung cancer cell
Cancer cell of the major organ of respiration the lung. (BRENDA Tissue and Enzyme Source Ontology, BTO_0000551)
